Organism: Caenorhabditis elegans
Source: WormBase development annotations

Genes expressed at this stage: WBPaper00040986 (109):
alr-1, aptf-4, attf-2, attf-4, B0310.2, C25D7.10, C50F7.5, cdc-5L, ceh-16, ceh-21, ceh-27, ceh-36, ceh-41, ceh-43, ceh-6, cep-1, cnd-1, cwn-1, dhhc-10, die-1, dpl-1, dpy-31, dsl-1, eef-1A.1, egl-27,
egl-5, elt-1, elt-2, elt-6, eor-1, F16B12.6, F21D5.9, fkh-4, gadr-1, glp-1, his-72, hlh-1, hlh-16, hlh-26, hlh-3, hmg-1.2, hmg-11, hnd-1, hsp-3, irx-1, isw-1, lin-1, lin-11, lin-13, lin-26,
lin-32, lin-39, lir-2, lsy-27, mab-5, madf-10, mel-28, mep-1, mir-57, mml-1, moe-3, myrf-2, nfyb-1, nhr-171, nhr-2, nhr-23, nhr-25, nhr-49, nhr-57, nhr-67, nhr-68, nhr-69, nhr-79, nob-1, pal-1,
pax-3, pbrm-1, pes-1, pgp-2, pgp-3, pha-4, pros-1, R144.3, rbm-26, ref-1, ref-2, saeg-2, sdc-2, sdz-28, sdz-38, sea-1, skr-8, sma-9, sup-37, swsn-7, T22C8.3, tbx-11, tbx-35, tbx-38, tbx-8,
tbx-9, tlp-1, tps-2, ttx-3, unc-130, vab-7, zip-8, zip-9, ZK185.1

Life stage: 192 min post first-cleavage Ce
The time period encompassing the 192nd minute post first cleavage at 20 Centigrade with respect to Sulston's lineage tree.
Identifier: WBls:0000303
Parent terms: is a occurrent; is a C. elegans life stage occurring during gastrulation; part of gastrulating embryo Ce
